# uroporphyrinogen decarboxylase activity

Organism: Xenopus tropicalis
Source: Gene Ontology annotations
Aspect: molecular function
Evidence codes: IBA biological aspect of ancestor; IEA electronic annotation

Catalysis of the reaction: uroporphyrinogen-III = coproporphyrinogen + 4 CO2.

Genes annotated directly (1):
- urod (uroporphyrinogen decarboxylase): enables, IEA; IBA

Identifier: GO:0004853
Parent terms: is a carboxy-lyase activity
